microRNA set: Sox8
Species: Mus musculus
Database: miEAA, miRTarBase mature

microRNAs (1):
- mmu-miR-17-5p
